NFATC1 mouse
Mus musculus, Enrichr library TRRUST Transcription Factors 2019

Set type: curated targets of a transcription factor
Resource: https://www.grnpedia.org/trrust/

Genes (14):
- Il2ra (interleukin 2 receptor, alpha chain)
- Foxp3 (forkhead box P3)
- Il4 (interleukin 4)
- Aqp2 (aquaporin 2)
- Bmp7 (bone morphogenetic protein 7)
- B3gat1 (beta-1,3-glucuronyltransferase 1)
- Pag1 (phosphoprotein associated with glycosphingolipid microdomains 1)
- Il12b (interleukin 12b)
- Il2 (interleukin 2)
- Cx3cr1 (C-X3-C motif chemokine receptor 1)
- Oscar (osteoclast associated receptor)
- Dcstamp (dendrocyte expressed seven transmembrane protein)
- Csf2 (colony stimulating factor 2 (granulocyte-macrophage))
- Itgb3 (integrin beta 3)
